Relations of Homo sapiens ZCCHC17 in curated interaction databases, through Pathway Commons

ZCCHC17 interacts with ADARB1 (BioGRID) [PMID 33961781]; AP1M1 (IntAct/BioGRID) [PMID 32296183]; APP (BioGRID) [PMID 21244100, 21832049]; ARF5 (BioGRID) [PMID 35844135]; ATG16L1 (BioGRID) [PMID 30196744]; BPIFB1 (IntAct/BioGRID) [PMID 28514442, 33961781]; CACNA1A (IntAct/BioGRID) [PMID 21078624]; CCDC140 (BioGRID) [PMID 33961781]; CCNF (BioGRID) [PMID 36114006]; CDX1 (IntAct/BioGRID) [PMID 28514442]; CFAP141 (BioGRID) [PMID 33961781]; CGAS (BioGRID) [PMID 30471916]; CHCHD1 (BioGRID) [PMID 32877691]; CHMP4B (BioGRID) [PMID 31586073]; CSNK2A1 (IntAct/BioGRID) [PMID 28514442, 33961781]; CSNK2A2 (IntAct/BioGRID) [PMID 28514442, 33961781]; CSNK2B (BioGRID) [PMID 33961781]; CST7 (BioGRID) [PMID 33961781]; DDX21 (BioGRID) [PMID 33961781]; DIPK2A (IntAct) [PMID 29666759]; DYNLT1 (BioGRID) [PMID 28718761]; EED (BioGRID) [PMID 37689310]; EHHADH (IntAct/BioGRID) [PMID 32296183]; EIF3A (BioGRID) [PMID 35271311]; EPB41L3 (BioGRID) [PMID 33961781].
ZCCHC17 interacts with ESR2 (BioGRID) [PMID 29509190]; FGFR3 (IntAct) [PMID 32814053]; FHIP1A (IntAct) [PMID 34882091]; FHIP2A (IntAct) [PMID 34882091]; FOLR1 (BioGRID) [PMID 34185411]; FTL (IntAct/BioGRID) [PMID 28514442, 33961781]; FXR2 (IntAct/BioGRID) [PMID 24981860]; GNL2 (BioGRID) [PMID 33961781]; GRIN2C (IntAct) [PMID 32814053]; GSN (IntAct) [PMID 32814053]; H1-6 (IntAct/BioGRID) [PMID 28514442, 33961781]; H2AJ (BioGRID) [PMID 33961781]; HECTD1 (BioGRID) [PMID 29511261]; HECW2 (BioGRID) [PMID 24163370]; HERC2 (BioGRID) [PMID 29511261]; HNRNPH1 (BioGRID) [PMID 26760575]; IGHA1 (IntAct) [PMID 28514442]; ING3 (IntAct/BioGRID) [PMID 26496610]; ITPRID2 (IntAct/BioGRID) [PMID 28514442, 33961781]; JCHAIN (IntAct/BioGRID) [PMID 28514442, 33961781]; JMJD6 (IntAct/BioGRID) [PMID 23455924, 28514442, 33961781]; KDM1A (IntAct/BioGRID) [PMID 23455924]; KNOP1 (IntAct/BioGRID) [PMID 28514442]; KTN1 (BioGRID) [PMID 35271311]; LAP3 (IntAct/BioGRID) [PMID 26496610].
ZCCHC17 interacts with LXN (IntAct/BioGRID) [PMID 32296183]; MACROH2A2 (IntAct/BioGRID) [PMID 28514442, 33961781]; MAGEB2 (BioGRID) [PMID 33961781]; MARS1 (BioGRID) [PMID 35271311]; MDK (IntAct/BioGRID) [PMID 28514442]; MECP2 (IntAct/BioGRID) [PMID 28514442, 33961781]; MYCN (BioGRID) [PMID 35013218]; NDN (IntAct/BioGRID) [PMID 32529326]; NKAP (IntAct/BioGRID) [PMID 28514442]; NOS1AP (IntAct/BioGRID) [PMID 28514442, 33961781]; NR2C2 (BioGRID) [PMID 30463901]; NR4A2 (IntAct) [PMID 20195357]; NTAQ1 (IntAct/BioGRID) [PMID 32296183]; PFKFB2 (IntAct/BioGRID) [PMID 26496610]; PNN (IntAct/BioGRID/HPRD) [PMID 12893261, 28514442, 33961781]; POF1B (IntAct/BioGRID) [PMID 28514442]; PPIA (BioGRID) [PMID 28514442]; PSME3 (BioGRID) [PMID 29934401]; PTTG1 (IntAct/BioGRID) [PMID 26496610]; RAF1 (BioGRID) [PMID 36244648]; RANGAP1 (BioGRID) [PMID 35271311]; RBM4 (IntAct/BioGRID) [PMID 28514442]; RNF4 (IntAct/BioGRID) [PMID 32296183]; RNPS1 (IntAct/BioGRID) [PMID 28514442]; RPL11 (BioGRID) [PMID 35271311].
ZCCHC17 interacts with RPL13A (BioGRID) [PMID 33961781]; RPL17 (BioGRID) [PMID 33961781]; RPL22 (BioGRID) [PMID 33961781, 35271311]; RPL28 (BioGRID) [PMID 33961781]; RPL32 (BioGRID) [PMID 35271311]; RPL38 (BioGRID) [PMID 35271311]; RPS3 (BioGRID) [PMID 33961781]; RPS8 (BioGRID) [PMID 35271311]; RRP8 (IntAct/BioGRID) [PMID 28514442]; SAP30 (IntAct/BioGRID) [PMID 26496610]; SDCBP (IntAct/BioGRID) [PMID 25416956, 32296183]; SDCBP2 (IntAct/BioGRID/HPRD) [PMID 16189514, 21516116, 25416956, 32296183]; SERF2 (BioGRID) [PMID 33961781]; SHTN1 (IntAct/BioGRID) [PMID 28514442, 32296183, 33961781]; SRPK2 (BioGRID) [PMID 26167880]; SRRM2 (IntAct/BioGRID) [PMID 28514442, 33961781]; SRSF6 (BioGRID) [PMID 33961781]; SUV39H1 (IntAct/BioGRID) [PMID 23455924]; TUBA8 (BioGRID) [PMID 32296183]; UBE2O (BioGRID) [PMID 36273042]; UBQLN1 (IntAct) [PMID 32814053]; UBR5 (BioGRID) [PMID 31365120]; WDTC1 (BioGRID) [PMID 37689310]; ZBTB38 (IntAct/BioGRID) [PMID 26186194, 28514442]; ZC3H14 (IntAct/BioGRID) [PMID 28514442, 33961781].
ZCCHC17 interacts with ZCCHC10 (BioGRID) [PMID 33961781]; ZDHHC17 (IntAct/BioGRID) [PMID 24705354]; ZMYND8 (IntAct/BioGRID) [PMID 26496610]; ZNF16 (IntAct/BioGRID) [PMID 32296183]; ZNF467 (BioGRID) [PMID 33961781]; ZNF512 (IntAct/BioGRID) [PMID 28514442]; ZRANB1 (BioGRID) [PMID 35944360].